Organism: Homo sapiens
Source: miEAA, MNDR precursor

microRNAs (1):
- hsa-let-7c

microRNA set: Lingual-facial-buccal dyskinesia
